positive regulation of timing of anagen
Mus musculus, Gene Ontology annotations

Any process that activates or increases the frequency, rate or extent of timing of anagen, the growth phase of the hair cycle.

Identifier: GO:0051885
Parent terms: is a positive regulation of hair follicle maturation; is a regulation of timing of anagen
Regulates: positively regulates anagen
Aspect: biological process
Evidence codes: IDA direct assay

Genes annotated directly (2):
- Wnt10b (WNT family member 10B): acts upstream of or within, IDA (positively regulates anagen) PMID:18155657
- Wnt5a (WNT family member 5A): involved in, IDA PMID:24681597
